L-histidine transmembrane transport
Bos taurus, Gene Ontology annotations

The directed movement of L-histidine across a membrane.

Identifier: GO:0089709
Parent terms: is a aromatic amino acid transport; is a azole transmembrane transport; is a L-alpha-amino acid transmembrane transport
Child terms with annotated genes: L-histidine transmembrane export from vacuole (1); L-histidine import across plasma membrane (1)
Aspect: biological process
Evidence codes: IBA biological aspect of ancestor; IEA electronic annotation; ISS sequence or structural similarity

Genes annotated directly (4):
- SLC25A29 (solute carrier family 25 member 29): involved in, ISS; IEA
- SLC38A3 (solute carrier family 38 member 3): involved in, IEA
- SLC38A5 (solute carrier family 38 member 5): involved in, IBA
- SLC66A1 (solute carrier family 66 member 1): involved in, IEA

Further genes annotated to more specific terms (2):
- SLC15A4 (solute carrier family 15 member 4)
- SLC7A1 (solute carrier family 7 member 1)
